Organism: Mus musculus
Source: DIANA-TarBase v9

Targets supported by HITS-CLIP (647):
1700123O20Rik, 2900026A02Rik, 4833439L19Rik, Aadac, Abca1, Abcb7, Abcc3, Abcg8, Abhd17b, Acsm3, Acsm5, Actr2, Actr8, Adcy9, Adnp, Adrm1, Agt, Agxt, Ahr, Akap11, Akr7a5, Alas1, Aldh1a1, Aldh2, Aldh6a1,
Aldoa, Aldob, Alg14, Alkbh5, Ambra1, Ammecr1, Ank3, Anks1, Anxa2, Ap1g1, Ap2a1, Ap2m1, Apex2, Apln, Apob, App, Appl2, Arhgef10, Arid1a, Armcx2, Arpc1b, Arpp21, Atat1, Atosa, Atp5f1a,
Atp5pb, Atr, Atrnl1, Atxn1l, Atxn2, Atxn7, Avl9, Baat, Banf1, Baz2a, Bbs7, Bcar1, Bcl11b, Bhlhe40, Bhlhe41, Bicd2, Bid, Birc6, Bltp2, Brap, Brd10, Brd3, Bri3bp, Brpf1, Brwd3,
Bzw1, C1galt1, C1ql3, Cadm1, Calr, Camta1, Carhsp1, Cavin2, Cbx6, Ccdc28a, Ccdc6, Ccnd1, Cct2, Cct3, Cd164, Cd47, Cdc25a, Cdc50a, Cdh5, Cdk13, Cdkl2, Cds2, Celf2, Cep170, Cep85l,
Ces1c, Ces3b, Cfh, Cfp, Cgnl1, Chd7, Clec4f, Clpx, Clu, Cmtm7, Cmtr1, Cnot6, Cnpy2, Copa, Cox7a2, Cp, Cps1, Cpsf7, Cpt1a, Creb3l3, Crk, Crot, Crtc1, Csnk1g3, Ctbp1,
Ctdspl2, Cth, Ctnnb1, Ctsa, Ctsl, Cxcl10, Cxxc5, Cyb5a, Cyc1, Cyp26a1, Cyp27a1, Cyp2c67, D430041D05Rik, Dbp, Dbt, Dcaf10, Dcaf5, Dcaf7, Dcaf8, Dclk2, Dcp2, Dctn2, Dctn3, Ddx19b, Deaf1,
Degs1, Dennd2b, Dennd4c, Dera, Dgcr2, Dhrs4, Dhx33, Dhx9, Dlc1, Dnaja3, Dnajc10, Dnajc13, Dpp4, Dpt, Dpy19l1, Dr1, Drp2, Dsc2, Dtd1, Dtx2, Dusp8, Dync1li2, Ece1, Eci2, Edc3,
Eea1, Eef2, Egfl7, Egfr, Ehbp1, Ehd3, Ehhadh, Eif2ak1, Eif4g2, Elavl1, En2, Epas1, Etnk1, Exosc3, Ezh1, F2, Faf2, Fah, Fam114a1, Fam120a, Fasn, Fbf1, Fbxl17, Fbxo22, Fermt2,
Fetub, Fgf1, Fgl1, Fhip1a, Flrt3, Fmo5, Fn1, Fndc3b, Foxa3, Frmd4b, Fxyd1, Gabarapl1, Gart, Gba1, Gba2, Gcgr, Gck, Gcn1, Gda, Ghitm, Gigyf1, Gjb2, Glipr2, Glo1, Glrx,
Glyctk, Gm20425, Gne, Golga3, Gopc, Got1, Gpam, Gpat4, Gphn, Gpm6a, Grb7, Gria4, Grwd1, Gsta3, Gstk1, Gstm1, Gstm2, Gstm6, Gstm7, H1f0, H2-Aa, H6pd, Hc, Hectd1, Herc1,
Herpud1, Hipk2, Hivep2, Hmgcr, Hmgcs1, Hmgcs2, Hp1bp3, Hps6, Hrg, Hsd17b4, Hsd3b5, Hsd3b7, Hsp90ab1, Hsp90b1, Huwe1, Hyal1, Hycc2, Hyou1, Ifngr2, Ift54, Igf1r, Il2rb, Il4ra, Il6st, Ilrun,
Imp4, Ing4, Inhca, Inip, Insr, Ipo11, Ipo5, Ipo7, Irf2bp2, Itch, Itga5, Itgb1, Itih1, Itih4, Iyd, Jcad, Jpt1, Kansl3, Kat7, Kctd15, Kdm1b, Kdr, Khsrp, Kidins220, Kif1c,
Kif5b, Klf3, Klf5, Klhl22, Kmt2c, Lactb, Lama5, Lamp2, Larp1, Lcn2, Lhfpl6, Lifr, Lig3, Lin7c, Lmbr1, Lmbr1l, Lpin1, Lpin2, Lrba, Lrp1, Lrp10, Lrp5, Lrrc8a, Lsm14b, Lsr,
Ltbr, Ly6e, Lyar, Lyst, Macf1, Maml1, Map1a, Map1b, Map3k1, Map3k2, Mapk14, Mapk8ip3, Mapre1, Marchf6, Mark2, Mark3, Masp1, Mat2b, Mdm2, Med16, Metap1, Mettl26, Mff, Mgrn1, Mia2,
Mia3, Midn, Mims2, Mlec, Mmp16, Mmp19, Mms19, Mob1a, Mob1b, Mocs1, Mosmo, Mphosph9, Mrps22, Mrtfb, Mtarc1, Mtch2, Mtdh, Mtf1, Mtfr1, Mtpn, Mtss1, Mycn, Myo18a, Myo1d, Myo6,
Nat8f2, Ncln, Ncor1, Ndfip1, Ndrg2, Ndufs1, Ndufv1, Nedd4, Nfasc, Nfatc1, Nfia, Nfib, Nfkbia, Nhsl2, Nicol1, Nisch, Nit1, Notch2, Npc2, Nr0b2, Nrbp1, Nup58, Ogt, Osbp2, Osbpl1a,
Osgin1, Ostc, Otud1, Pcnx3, Pcx, Pdcd4, Pdcd6ip, Pde3b, Pdia3, Pdzd8, Pelo, Per2, Pggt1b, Phka2, Phldb2, Pi4ka, Pi4kb, Pik3c2a, Pikfyve, Pink1, Pisd, Pitpna, Pkhd1, Pknox1, Pkp4,
Plagl1, Plcxd2, Plec, Plxnc1, Pnisr, Pole3, Ppargc1a, Ppif, Ppl, Ppp2r2a, Ppp6r1, Prkar2a, Prkd3, Prlr, Prnp, Proc, Prpf19, Prpf8, Prr14l, Prrc2a, Prrc2b, Prrc2c, Ptchd1, Ptpn23, Ptprd,
Ptprs, Pxn, Pycr3, Pzp2, Qdpr, Rab5c, Rab6b, Rabgap1, Rabl3, Ranbp2, Raver1, Rbm4, Rbm47, Rbms1, Rcor1, Reep1, Rfc1, Rgs16, Rgs2, Rictor, Rif1, Rlim, Rnf111, Rnf149, Rnpepl1,
Rora, Rpn1, Rrbp1, Rreb1, Rrn3, Rrs1, Rsl1d1, Runx1t1, Rwdd2b, Rxra, S1pr1, Saa4, Sar1a, Sardh, Scara5, Scd1, Scn1a, Scn2a, Scrn3, Sec13, Sec16a, Sec23a, Sec23b, Sec24c, Sec31a,
Sec61a1, Selenbp2, Sema4g, Senp5, Sepsecs, Serpina10, Serpina11, Serpinc1, Sesn3, Sf3b2, Sgpp1, She, Shroom2, Sigmar1, Sik1, Sin3a, Skic8, Slc1a2, Slc22a17, Slc25a15, Slc25a22, Slc25a23, Slc25a39, Slc27a5, Slc35d1,
Slc38a2, Slc39a14, Slc39a7, Slc40a1, Slc44a2, Slc44a5, Slc4a7, Slc66a2, Slc67a1, Slc7a2, Slc7a5, Smcr8, Smg6, Smurf2, Snap29, Snrk, Snrnp200, Sntb2, Snx18, Snx3, Spock1, Spryd7, Spsb2, Srebf2, Srrm4,
Srsf9, St3gal5, Stag2, Stard3, Stard4, Steap4, Sulf2, Sult1d1, Suox, Surf1, Susd6, Svil, Sytl4, Tab3, Tcea3, Tcn2, Tent4b, Tet3, Tgfbr3, Tgoln1, Timp2, Tirap, Tkfc, Tlcd4, Tmed1,
Tmed3, Tmed4, Tmem131, Tmem131l, Tmem147, Tmem18, Tmem86a, Tmprss6, Tnpo1, Tnrc6a, Tnrc6c, Tollip, Tpr, Tpra1, Trap1, Trappc10, Trip12, Trmt6, Trp53inp1, Trrap, Tsc22d1, Tsku, Ttbk2, Ttc38, Tuba1b,
Tubb2a, Ube2m, Ube3a, Ubfd1, Ubp1, Ubr4, Ubr5, Ufc1, Ufsp2, Ugt2b35, Unc119b, Uox, Uqcc2, Urgcp, Usf2, Usp10, Usp19, Usp25, Usp49, Usp9x, Vapb, Vipas39, Virma, Vmp1, Wbp1l,
Wdfy3, Wdr82, Wdr89, Wdr91, Wnk1, Xdh, Yrdc, Ythdf3, Zbtb11, Zbtb35, Zbtb5, Zc3h12c, Zc3hav1, Zcchc24, Zfp207, Zfp36l1, Zfp628, Zfp704, Zfpl1, Zhx3, Zmiz1, Znrf3

Targets supported by qCLASH (2):
- Max (Max protein)
- Tmem38b (transmembrane protein 38B)

microRNA: mmu-miR-193b-3p
